ventral cord patterning variant WBPhenotype:0000976
Caenorhabditis elegans, WormEnrichr library Phenotypes WormBase 2018

Set type: genes associated with a phenotype

Genes (81):
unc-95, Y105E8B.10, T15D6.9, ceh-99, nas-5, ced-1, delm-2, Y18D10A.21, D2007.2, unc-40, strd-1, hmg-3, unc-101, C08E8.7, sur-2, C48E7.7, W03A5.1, slc-25A42, F47B3.1, eak-6, ham-3, unc-73, B0041.8, unc-71, ZC581.9,
dhs-9, lem-3, rnp-6, zfr-1, T24D1.3, lbp-5, Y56A3A.2, cdh-4, wwp-1, let-355, unc-13, F47G4.14, dsbn-1, fbxb-93, B0041.5, Y55D5A.1, F26B1.8, smd-1, pde-6, syx-16, set-25, T08B2.12, K08C9.7, H28G03.5, Y106G6H.8,
asd-2, epg-8, Y106G6A.4, Y34D9A.3, capg-1, W03D8.8, lpd-3, F26E4.5, pry-1, rpl-17, cpn-1, pqn-20, dex-1, mdt-21, C17F3.1, grl-22, ceh-13, cup-2, T28A8.3, Y105E8B.9, T04C9.2, klu-2, mdt-18, let-526, ckr-1,
Y37H9A.1, unc-55, F34H10.1, F47B3.6, lin-59, trpp-8
